Structure: tooth pulp
Species: Danio rerio
Database: Alliance of Genome Resources curated wild-type expression
Description: Material in the center of the dentine of the mature tooth.  In secondary teeth the pulp contains blood vessels and odontoblast.
Identifier: ZFA:0005141
Parent terms: is a anatomical entity; is a multi-tissue structure; part of ceratobranchial 5 tooth
Child terms with annotated genes: odontoblast (8)
Aspect: zebrafish anatomy

Genes expressed here (4):
- dpt (dermatopontin): (Adult, RNA in situ) PMID:23266816
- rspo2 (R-spondin 2): (Adult, RNA in situ) PMID:33712657
- rspo3 (R-spondin 3): (Adult, RNA in situ) PMID:33712657
- scpp1 (secretory calcium-binding phosphoprotein 1): (Larval:Days 14-20, RNA in situ) PMID:19255778

Further genes annotated to more specific terms (6):
- sparc (secreted protein, acidic, cysteine-rich (osteonectin))
- spp1 (secreted phosphoprotein 1)
- scpp5 (secretory calcium-binding phosphoprotein 5)
- enam (enamelin)
- col1a1a (collagen, type I, alpha 1a)
- gja1b (gap junction protein alpha 1b)
